Charcot-Marie-Tooth disease dominant intermediate B
Homo sapiens, GenCC gene-disease validity submissions

Identifier: MONDO:0011674

Genes (1):
- DNM2 (dynamin 2): moderate (autosomal dominant, Ambry Genetics); strong (autosomal dominant, Labcorp Genetics (formerly Invitae)) PMID:602378 PMID:11533912; supportive (autosomal dominant, Orphanet) PMID:15731758 PMID:20614582; strong (autosomal dominant, PanelApp Australia) PMID:15731758 PMID:17636067
